# ZNF169

Organism: Homo sapiens
Source: miEAA, miRTarBase mature

microRNAs (5):
- hsa-miR-376b-3p
- hsa-miR-376a-3p
- hsa-miR-3529-3p
- hsa-miR-5571-5p
- hsa-miR-1976
